Organism: Gallus gallus
Source: Gene Ontology annotations
Aspect: biological process
Evidence codes: IBA biological aspect of ancestor; IEA electronic annotation; ISS sequence or structural similarity

Genes annotated directly (6):
- DTNBP1 (dystrobrevin binding protein 1): involved in, IBA; IEA; ISS
- FLRT3 (fibronectin leucine rich transmembrane protein 3): involved in, ISS; IEA
- LAMB1 (laminin subunit beta 1): involved in, IEA; ISS
- NCDN (neurochondrin): involved in, IBA; IEA; ISS
- POU4F1 (POU class 4 homeobox 1): involved in, IEA; ISS
- ZFYVE27 (zinc finger FYVE-type containing 27): involved in, IBA; IEA; ISS

Genes annotated directly: involved in, IEA (33):
MICALL2, ECE1, EDN2, CYFIP2, MYOC, ERCC6, LGI1, CAMSAP1, BICDL1, OPHN1, RAB11A, PSD, LRP12, CYFIP1, RAPGEF2, TOR1A, EPHA8, CAMSAP2, BLOC1S6, MICALL1, EDN3, NPY, PDZD8, TBC1D23, HDGFRP3,
LAMA1, VRK1, ULK1, DOCK7, UHMK1, LOC101748153, MAP1B, RAB35

Genes annotated directly: involved in, IBA; IEA (5):
ADCYAP1, ATXN10, MAP2, NEDD4, PRICKLE1

Genes annotated directly: involved in, IBA (28):
STMN2 GPM6A MAPT GDNF ARTN STMN3 PTPRZ1 GPRIN2 NRTN NEDD4L ALCAM STMN4 PTPRT PTPRK PTPRG GPRIN3 PPP1R19B SAMD14 RB1 LONRF2 A0A8V0X8P6 RAPGEF6 PPP1R19L MAP4 Q9PWA3
PPP1R9A STMN1 FRY

Further genes annotated to more specific terms (258):
VPS54, EPHA5, ATP9A, NTN4, NGF, LAMC1, LAMA5, CNTNAP1, HMCN1, LAMA3, EPHA6, SHTN1, NPTX1, NRP2, A0A8V0ZAN4, ABITRAM, NTN3, LOC121106448, SSNA1L, NEUROD4, ALS2, SMO, KIF20B, LHX1, LOC100858919,
CHN1, SEMA3D, A0A8V0YGL6, WIPF3, NPTN, LRP2, USP33, SRGAP2, PHACTR1, SPG11, RIC1, MYO3B, ROBO3, LOC107049953, ZDHHC17, MAP1A, APLP2, IMPACT, SEMA3E, LAMB2, FARP1, FOXB1, TENM1, CELSR2, SLIT2,
CDK5R1, LLPH, MYO16, MPDZ, EPHB2, PTPRO, ULK2, UNC5A, MDGA1, VASH2, NEUROD2, PPP1R12A, CNTN1, RYK, NEUROD1, NREP, ACTG1L, ZNF365, CLRN2, Q90610, SEMA6D, SEMA3B, EPHA10, DRAXIN, CCK,
DSCAML1, ZPR1, MAP6, EPHA7, ADAM17, NEUROD6, PTK7, VANGL2, ROBO4, ISL1, SEMA4G, PDZD7, NEXN, ENAH, PPP1R12B, PLXNA1, SEMA3F, HOMER3, SLC25A46, USH1C, CTNNB1, SLITRK1, B4GALT6, SLITRK6, CTTN,
NRN1, SGK1, MYCBP2, S100B, SEMA3C, EPHA4, TUBB3, SEMA5B, NCKAP1L, NEUROG2, IFT88, MYO10L, SCARF1, RAB10, SEMA6B, ANKRD27, GATA3, CRTAC1, DAG1, DBNL, ISL2, CDK5R2, SEMA6A, RAB3A, LRRK2,
SEMA4D, WHRN, PALLD, PLP1, GAS7, CDH2, COBL, DSCAM, NTRK1, A0A8V0ZBY8, NPR2, APP, EPHB3, BTBD3, UNC5B, ATOH7, GAP43, KIF1BP, LOC107054133, P09652, TNN, RNF165, NRN1L, SEMA3G, AFG3L2,
DBN1, EPHA3, PRTG, TENM2, FOXP1, SPAST, SEMA6C, FLRT1, NTN4L, LAMA4, A0A8V0ZEX7, MCF2, NELL2, SLIT3, OMG, ROBO1, TFAP4, SEMA5A, STK11, TMEM106B, NOTCH1, FZD3, NYAP2, BMP7, NTRK2,
PACSIN1, A0A8V0X3V8, VASP, NEO1, ATOH1, KALRN, RAC1, EPHB6, KLHL1, SLITRK4, EPHA2, TSKU, RELN, NTN1, PLPPR4, NFASC, OLIG3, DAB2IP, MAP1S, TRIO, GRXCR1, ACTB, EFNB1, ANK3, BAIAP2,
SLIT1, NFIB, BOC, GPR37, NRCAM, L1CAM, C9orf72, NEFH, LAMC3, UNC5D, BHLHA15, SLC12A5, EN2, ACTG1, LOC107056280, NRP1, PPP1R8, BDNF, EFNA2, CNTN6, LOC101750972, EPHB1, EFNA5, DCLK1, B4GALT5,
NCKAP1, OLIG2, GRM7, CSPG5, RAB8A, CD3E, SHH, LOC421195, TP53TG5, CPNE1, LAMB4, SEMA3A, OTX2, A0A8V0Z6U3, CSF1R, SEMA7A, BSG, CNTN2, CDC42, CNTN4, SEMA4B, TRAPPC4, SDC2, SLITRK5, PLXNA4,
UNC5C, BHLHE22, LHX9, SEMA3DL, LAMA2, IQSEC1, CTNNA2, LAMC2

GO term: neuron projection development
The process whose specific outcome is the progression of a neuron projection over time, from its formation to the mature structure. A neuron projection is any process extending from a neural cell, such as axons or dendrites (collectively called neurites).
Identifier: GO:0031175
Parent terms: is a plasma membrane bounded cell projection organization; part of neuron development
Child terms with annotated genes: dendrite development (32); neuron projection regeneration (3); neuron projection morphogenesis (239); inner ear receptor cell stereocilium organization (8); dendritic spine morphogenesis (6); axon development (207); neuron projection guidance (136); neuron projection fasciculation (8)
